omegasome (GO:1990462)
Mus musculus, miEAA, GO Annotations indirect mature

microRNAs (17):
- mmu-miR-212-3p
- mmu-miR-1198-5p
- mmu-miR-132-3p
- mmu-miR-467f
- mmu-miR-1187
- mmu-miR-466p-5p
- mmu-miR-7b-5p
- mmu-miR-664-3p
- mmu-miR-511-3p
- mmu-miR-329-3p
- mmu-miR-466f-3p
- mmu-miR-362-3p
- mmu-miR-1930-5p
- mmu-miR-466e-5p
- mmu-miR-669f-3p
- mmu-miR-466i-3p
- mmu-miR-466a-5p
